# abnormal muscle electrophysiology

Organism: Mus musculus (genes given as human orthologs)
Source: Harmonizome dataset MPO Gene-Phenotype Associations
Set type: phenotype
Association: gene-phenotype associations from phenotyping studies of knockout mice
Measurement: association by various assays depending on phenotype

any functional anomaly of the musculature as it relates to electrical phenomena (Mammalian Phenotype Ontology, MP_0004145)

Genes (18):
AR, CACNA1A, CACNA1C, CACNA2D1, CACNG1, CASQ1, CHN1, CLCN1, DMD, ENTPD1, ESR2, FBN2, HSPG2, KCNH2, MUSK, RYR1, SCYL1, TRDN

Link: http://www.informatics.jax.org/searches/Phat.cgi?id=MP:0004145
